# limb epithelium

Organism: Mus musculus
Source: Alliance of Genome Resources curated wild-type expression
Aspect: anatomical structure

Genes expressed here (28):
- Akr1a1 (aldo-keto reductase family 1, member A1): (TS21, RNA in situ) PMID:10842086; (TS20, RNA in situ) PMID:10842086
- Ano1 (anoctamin 1, calcium activated chloride channel): (TS21, RNA in situ) PMID:17911046
- Axin2 (axin 2): (TS21, RNA in situ) PMID:30366904
- Bhlha9 (basic helix-loop-helix family, member a9): (TS20, knock-in reporter) PMID:24852374
- Bmp7 (bone morphogenetic protein 7): (TS20, knock-in reporter) PMID:17936743
- Bmpr1a (bone morphogenetic protein receptor, type 1A): (TS21, immunohistochemistry) PMID:8592941; (TS21, RNA in situ) PMID:24098149
- Bmpr1b (bone morphogenetic protein receptor, type 1B): (TS21, immunohistochemistry) PMID:8592941
- Cdh3 (cadherin 3): (TS20, RNA in situ) PMID:15805154
- Ctnnb1 (catenin beta 1): (TS20, immunohistochemistry) PMID:23994639
- Cxcr2 (C-X-C motif chemokine receptor 2): (TS21, immunohistochemistry) PMID:11444905
- Dkc1 (dyskeratosis congenita 1, dyskerin): (TS21, RNA in situ) PMID:10903840
- En1 (engrailed 1): (TS20, RNA in situ) PMID:2908202
- Fgf8 (fibroblast growth factor 8): (TS20, RNA in situ) PMID:15081361; (TS20, RNA in situ) PMID:23994639; 1 more
- Gja1 (gap junction protein, alpha 1): (TS20, immunohistochemistry) PMID:18946008
- Klf4 (Kruppel-like transcription factor 4 (gut)): (TS20, RNA in situ) PMID:12845703
- Mdk (midkine): (TS21, immunohistochemistry) PMID:7867507
- Nbas (neuroblastoma amplified sequence): (TS21, immunohistochemistry) PMID:29929043
- Neurl1a (neuralized E3 ubiquitin protein ligase 1A): (TS20, RNA in situ) PMID:11997106
- Nhs (NHS actin remodeling regulator): (TS20, knock-in reporter) PMID:14564667
- Ptch2 (patched 2): (TS20, knock-in reporter) PMID:25448692
- Rfng (RFNG O-fucosylpeptide 3-beta-N-acetylglucosaminyltransferase): (TS20, knock-in reporter) PMID:10391239
- Sp8 (trans-acting transcription factor 8): (TS20, RNA in situ) PMID:15358670
- Sp9 (trans-acting transcription factor 9): (TS21, RNA in situ) PMID:15358670
- Tfap2a (transcription factor AP-2, alpha): (TS21, RNA in situ) PMID:7525178
- Wnt10b (WNT family member 10B): (TS20, RNA in situ) PMID:7547479
- Wnt3 (WNT family member 3): (TS20, RNA in situ) PMID:2001840
- Wnt3a (WNT family member 3A): (TS20, RNA in situ) PMID:2001840
- Wnt9b (WNT family member 9B): (TS20, RNA in situ) PMID:24852367; (TS21, RNA in situ) PMID:24852367

Further genes annotated to more specific terms (62):
a, Apod, Bambi, Barx2, Cd44, Cdh1, Cdkn1a, Cdkn2a, Cib2, Csf1r, Cxcl14, Cyp26a1, Dach1, Dkk1, Fgf20, Fgfr2, Gas1, Gdf6, Gjb1, Golga2, Grk2, Hoxc10, Hoxc11, Jag2, Krt14,
Meis2, Mitf, Mkks, Msx1, Msx2, Naip1, Nes, Ngf, Nos3, Ntn1, Pkd2, Prdm1, Ptch1, Rara, Rarb, Rarg, Ror2, Rspo2, Sall1, Slit3, Smarcad1, Sost, Sp6, Sufu, Tbx3,
Tjp1, Trp63, Tspan5, Twist1, Unc5b, Vegfd, Wnt10a, Wnt11, Wnt4, Wnt5a, Wnt6, Wnt7b

Identifier: EMAPA:32724
Parent terms: is a epithelium; part of limb
Child terms with annotated genes: forelimb epithelium (56); digit epithelium (13); interdigital region epithelium (2); hindlimb epithelium (32)
